Gabaergic acs, Muller glia
Mus musculus, singleCellBase

Papers: Gene regulatory networks controlling vertebrate retinal regeneration
Tissue: Muller glia

Markers, PMID 33004674 (2):
- Gad1 (glutamate decarboxylase 1)
- Gad2 (glutamic acid decarboxylase 2)
